# glycerol-3-phosphate 2-O-acyltransferase activity

Organism: Arabidopsis thaliana
Source: Gene Ontology annotations
Aspect: molecular function
Evidence codes: IBA biological aspect of ancestor; IDA direct assay; IEA electronic annotation

Catalysis of the reaction: an acyl-CoA + sn-glycerol 3-phosphate = CoA + a 2-acyl-sn-glycerol 3-phosphate.

Genes annotated directly (5):
- GPAT5 (glycerol-3-phosphate acyltransferase 5): enables, IDA PMID:22864585; IBA
- GPAT4 (glycerol-3-phosphate acyltransferase 4): enables, IDA PMID:22864585; IEA; IBA
- GPAT1 (glycerol-3-phosphate acyltransferase 1): enables, IDA PMID:22864585; IBA
- GPAT6 (glycerol-3-phosphate acyltransferase 6): enables, IDA PMID:22864585; IEA; IBA
- GPAT8 (glycerol-3-phosphate acyltransferase 8): enables, IDA PMID:22864585; IBA; IEA

Genes annotated directly: enables, IBA (4):
GPAT3 GPAT7 GPAT2 AT3G11325

Identifier: GO:0090447
Parent terms: is a acyltransferase activity, transferring groups other than amino-acyl groups
